Organism: Candida parapsilosis CDC317
Source: Gene Ontology annotations
Aspect: biological process
Evidence codes: IEA electronic annotation

Genes annotated directly (2):
- CPAR2_600310 (uncharacterized protein): acts upstream of or within, IEA
- CPAR2_800990 (uncharacterized protein): acts upstream of or within, IEA

GO term: mitochondrial electron transport, NADH to ubiquinone
The transfer of electrons from NADH to ubiquinone that occurs during oxidative phosphorylation.
Identifier: GO:0006120
Synonyms: oxidative phosphorylation, NADH to ubiquinone
Parent terms: is a aerobic electron transport chain; part of mitochondrial ATP synthesis coupled electron transport
